Set: RAB5A
Species: Homo sapiens
Database: Enrichr library BioPlex 2017
Set type: proteins that physically interact with the named protein or belong to its complex
Resource: http://bioplex.hms.harvard.edu/

Genes (10):
ATE1, CHM, CHML, GDI1, GDI2, RAB2B, RAB5C, RABGGTA, RABGGTB, SUN2
